Piriform area
Mus musculus, Enrichr library Allen Brain Atlas

Set type: genes expressed above or below the brain average in a brain structure
Resource: http://www.brain-map.org/

Up-regulated or higher (301):
Abcg8, Abhd16a, Acer1, Aco1, Actr2, Adcy6, Adora2b, Akirin1, Alkbh8, Anapc13, Ap3s1, Apob, Bnc1, Astl, Atoh8, B4galt6, Bbip1, Bcl7c, Bmp1, Bmp4, Brpf3, C10ORF35, C10ORF90, C11ORF97, C12ORF66,
C12ORF71, C19ORF67, C4ORF26, C5ORF52, Cables1, Cpb2, Casp3, Catsperb, Cav2, Ccdc39, Ccdc54, Cckbr, Ccne1, Cd19, Cdhr1, Cebpa, Cenpt, Chrnd, Clk2, Cmpk1, Cntn5, Commd10, Cpa5, Crh, Crtc2,
Cry2, Csrnp2, Cxcl16, Cyp1a1, Cytip, Dab1, Dab2ip, Dcbld2, Dhx34, Disc1, Dkk2, Dkkl1, Dlgap3, Dnajc10, E2f2, Ebna1bp2, Efl1, Egfl8, Egr4, Eipr1, Endou, Entpd1, Epha3, Epha5, Epha6,
Epha7, Eps8l1, Erc2, Ercc4, Ern2, Espnl, Evi2b, Fam120c, Fam124a, Fam3c, Fat1, Fbf1, Fbxl6, Fbxo34, Fbxo45, Fem1a, Ffar2, Fgd2, Filip1, Fjx1, Fras1, Frzb, Fsd2, Fut2, Fyb2,
Gadd45b, Gadd45g, Gadl1, Galk2, Gask1a, Gipc1, Gmeb1, Gnat3, Gpa33, Grb7, Grem2, Grpr, Hand1, Hic1, Hint2, Hip1, Hipk4, Hmbs, Hmgcr, Hs3st1, Hspa1l, Ift56, Ikbkb, Ilkap, INS,
Ints7, Irgc, Irx6, Itga2b, Elk3, Kctd11, Klk5, Klk9, Kng1, Krt20, Lamc2, Lars2, Lgals12, Lhfpl1, Lime1, Lingo2, Lins1, Lipg, Lmo7, LOC102723545, Lonrf3, Lrrc57, Lrriq1, Lrrn4cl, Lsm14b,
Med10, Med31, Mep1a, Mical1, Mmadhc, Mnx1, MORC2, Mrpl27, Mrps5, Msc, Muc20, Mxd4, Myh3, Myo9b, Nab1, Nagk, Nanos2, Nav1, Negr1, Nmt2, Npbwr1, Npepl1, Nr0b1, Nrtn, Nsun5,
Nudt1, Nudt14, Nup43, Nvl, Ocrl, Opn1sw, Os9, Otud6a, Otud7b, P2rx1, P4ha3, Pcdhb14, Pcif1, Pcsk9, Pde4b, Pdgfa, Pdzrn3, Pex5, Phf21b, Phyhipl, Pibf1, Pid1, Pik3ap1, Plbd1, Plk4,
Ccn3, Plxnd1, Pnrc1, Poc1a, Pold4, Polr2k, Ppfibp1, Ppm1g, Ppp2ca, Prkcq, Prpf39, Prph, Prr15l, Prss16, Ptn, Ptprg, Ptx3, Qtrt1, Rab43, Rars2, Rasgef1c, Rgs14, Rnf130, Rnf138, Rnpepl1,
Rprm, Rrad, Rsrc1, Runx3, Saa1, Samd4b, Sbno1, Sbsn, Scube1, Selplg, Septin5, Sh3gl3, Sh3kbp1, Siglecg, Six1, Slc10a7, Slc17a4, Dda1, Slc22a1, SLC22A24, Slc35a4, Slc39a11, Slc68a1, Slc9a4, Slc9a9,
Slpi, Snx18, Speg, Ssh1, St14, Stx11, Synpo2l, Taf1a, Tafa2, Tarm1, Tas2r142-ps5, TCTE3, Tctn2, Tfdp1, Tfec, Tff3, Tmem120b, Tmem247, Tmem35a, Tmem40, Tox3, Trps1, Tssk2, Twist2, Txndc15,
Tyrobp, Tyw2, UGT2B10, Usp10, Usp16, Vps4a, Xirp2, Xkr7, Xrcc6, Zbtb10, Zbtb2, Zbtb34, Zbtb48, Zc3h12a, Zfand5, Zfp346, Zfp366, Zfp410, Zfp524, Zfp697, Zhx1, Zmynd15, ZNF446, ZNF469, ZNF595,
ZNF777

Down-regulated or lower (300):
Aatk, Acadl, Acbd3, Ache, Acss2, Adam30, Adgre5, Adgrv1, Adipor2, Agbl1, Agtrap, Ahcyl2, Ahnak, Ak4, Akap12, Aldh1l1, Amigo2, Amy2b, Ankrd24, Ankrd55, Anxa1, Anxa5, Arhgap12, Arhgef10, Arhgef10l,
Arhgef40, Atp11a, Atp13a4, Atp7a, Atp7b, Avp, B3galt5, Bcam, Bend6, C16ORF13, C16ORF54, C16ORF62, C1ql2, C21ORF62, Ca2, Capn2, Caprin2, Cbln4, Ccdc146, Ccdc61, Cd151, Cd46, Cd55, Cd63, Cd82,
Cd83, Cdc37l1, Cdk5, Cdnf, Ces4a, Cfh, Cfl2, Cldn7, Clic3, Cmtm8, Col15a1, Col4a5, Cp, Cpxm1, Crebl2, Cryab, Cryba4, Crygn, Csf1, CSHL1, Gip, Ctif, Ctrc, Cxcl5, Cyp27a1,
Ddc, Ddx31, Dennd1b, Dennd4b, Dlec1, Dnmt3b, Dpysl3, Dydc2, Edil3, Efemp2, Elovl5, Emb, Esyt1, Fads6, FAM127A, Fancc, Fancm, Fbxl13, Fgfr1, Fnta, Fuz, Fzd6, Gatm, Gba1, Gbx2,
Get1, Ghrh, Gjb6, Glp1r, Glra1, Glrx5, Gnb3, Gpc4, Gramd2b, Grb10, Gys2, Hadhb, Hccs, Hcn4, Higd1a, Hjurp, Hopx, Hormad1, Htr2b, Hvcn1, Igf2, Igsf5, Il17rb, Il6st, Iqsec1,
Isca2, Itga3, Itga8, Itgb1, Itih3, Jund, Kcng4, Kcnh8, Kcnj10, Kcnj13, Kcnj8, Kctd5, Kctd8, Kif13a, Klk6, Krt81, Krtdap, Laptm4a, Lgals3bp, Llgl1, Lmf1, LOC101928991, Lrig1, Lrrc3c, Lsamp,
Ltbp3, Mael, Maoa, Map4k2, Ebf3, Mc3r, Mcm8, Micall2, Minar1, Mki67, Mrps11, Mrps15, Msto1, Mag, Mthfd1, Mtm1, Mxra8, Nbas, Ndrg1, Ndufa3, Ndufc1, Nenf, Nkain3, Nkain4, Nmral1,
Nova1, Nrbp1, Nsmaf, Ntn4, Odf4, OR3A3, Or4c3, Or51e1, Or51s1, Osbpl7, Osbpl9, P2rx5, P2rx6, P2ry1, Pacs2, Pals2, Pank2, Pappa2, Paqr8, Pcolce, Pcolce2, Phactr4, Phldb2, Pigt, Pilra,
Pkn3, Pla2g7, Plcb4, Pld5, Plekhh1, Plg, Plod1, Podxl2, Prdx1, Prkaa1, Prkra, Prom2, Prpsap2, Prr5l, Ptgds, Pmp22, Tns1, Rab20, Rab9b, Rarres2, Rasgrp3, Rassf8, Rbl2, Ret, Rassf4,
Rnf13, Rp1, Rps17, Rttn, S100a16, Samd3, Saxo6, Selenop, Sema4g, Sema7a, SERPINB1, Serpind1, Serpinf1, Aig1, Slc11a2, Slc15a4, Slc16a1, Slc25a13, Slc25a15, Slc25a34, Slc39a13, Slc4a9, Slc6a11, Smarcd2, Sntb1,
Sorbs3, Sp1, Spag4, Sparc, Spast, Spo11, Spopl, Srebf1, St18, Stard9, Steap2, Suv39h2, Syt8, Taf9b, Taok2, Tead1, Tektl1, Thsd4, Tmem126b, Tmem239, Tmem41a, Tpcn2, Tpra1, TRIM6-TRIM34, Trmu,
Tsc22d3, Tspan12, Tspan8, Ttc4, Ttyh2, Tubb1, Txnrd1, Tymp, Usp25, Usp40, Usp54, Vamp1, Vwce, Vwf, Wnt2b, Wnt6, Zan, Zbtb49, Zfp689, ZNF559-ZNF177, ZNF566, ZNF567, ZNF726, Znrf4, Zpbp
